KE97
Homo sapiens, Harmonizome dataset CCLE Cell Line Gene Expression Profiles

A immortal human stomach-derived cell line cell that has the characteristics: Human cell line derived from intraperitoneal metastasis of gastric cancer (Cell Line Ontology, CLO_0050806)

Set type: cell line
Association: gene-cell line associations by differential expression of gene across cell lines
Measurement: gene expression by microarray

High expression (648):
SNORA74A, FAM135B, ZFAT, ARMH3, SEPTIN4, SNORA68, HOXD12, LOC100505658, UNC13C, IGHV1-46, RNF126P1, PLEKHG7, TNP2, OFCC1, LOC286370, ADAM30, LINC02912, GRAP2, MIR4500HG, LINC00305, MS4A6E, HEATR9, SNORA64, TNFSF14, TTTY12,
GFRA4, FHL5, PEX2, SLC6A4, SLC25A46, DGCR5, LOC645188, CTRC, PKHD1L1, CST9, LCAT, C21orf91-OT1, TRAV13-1, PWRN2, GPN3, OR7C1, FCER2, CDKL5, TLR10, ZNF836, GK2, PILRA, PEX5L-AS2, OR2L2, IL7,
RMDN1, PBX4, WFDC8, METTL25, UBE2U, SMIM21, LINC00445, AQP2, NSMCE3, SERPINB10, IFNA10, LINC00158, C21orf91, LINC00307, LOC648691, MS4A1, HCG22, LINC00161, CNBD2, NOPCHAP1, SCN2B, NBN, TNR, SNX4, LOC100129476,
ANKRD53, GPR183, MSL3, CXorf58, CCDC54, CFHR5, STK31, UBE2NL, UGT2B17, GPATCH11, GLIPR1L1, MBD2, LIAS, RAPSN, FASTKD1, C12orf42, PROK1, BTNL9, POFUT3, COMMD8, LINC02909, TRAV10, NDUFA12, LOC100506457, UBQLN3,
METTL8, WRN, SMCO1, LOC100505835, KRTAP9-9, ABCD2, C12orf43, FLG2, TEX56P, HUS1B, PIK3C3, AK7, CHIA, SPMIP2, POLE4, CETN1, ENTPD1, SP7, NT5DC1, PTAFR, TEX9, H2BW2, GPR63, MAGEB3, TRIAP1,
LOC100507330, CDC20B, H4C4, GABRR3, RILPL2, HVCN1, WDR17, SLAMF1, TAS2R41, APOBEC4, PEBP4, MRPL39, LYSMD2, LINC00466, ATP5PO, UPB1, LRTM3, TAS2R14, SCN10A, UBE2E1, FEZF2, LELP1, SNHG4, HTR3B, SGPP2,
ZC3H11D, RABGAP1L, USP3, GAL3ST2, PIK3R5, OR10C1, LOC286083, RDH8, PLCXD2, C1orf87, LOC284798, CHRNA6, TNFRSF10A-DT, HSPA4L, MTG2, OR10A5, PLAC4, FGD2, PHB2, OR2M4, DCST2, TULP2, DNAI2, BSND, PRRG3,
IZUMO2, PARM1, LRRC37A5P, PRR30, ISCU, KRTAP17-1, CLIC6, IGSF6, BTLA, NDUFA9, COX7A2L, AGBL3, OR1F1, ANKRD34C, GARIN6, POPDC2, SKAP1, RHEBL1, OOSP2, TUSC7, HCG4B, LY86, MMP20, CHI3L2, NPVF,
ATP5MC3, KCNJ2-AS1, LOC100131496, CR2, FLACC1, ZBTB32, NEUROG2, C9orf57, DIPK2B, FAM151A, CASP1, NACA4P, SPMAP1, COX18, MGC27382, FAM9A, MRAP, SRSF10, CIMAP1A, EBI3, TRAV39, DENND2D, C11orf40, IKZF2, IL23R,
NUP88, DBI, OR10A4, ANAPC5, FAM217A, SYCN, FLNB-AS1, LOC285627, LOC400958, TACR3, OTP, MYL1, SIGLEC11, MS4A15, CHIT1, DUSP2, MC2R, PNKD, OTOGL, LOC440117, PSMD9, FLJ25758, MPHOSPH9, TBX22, GTF2E2,
LCA5L, IQCF1, SS18L2, NUP210P1, LRRC18, FCGR2B, CCDC38, ERC2, EIF2B1, TLR1, MS4A7, LRTM1, LINC00347, FRMPD3, ADORA3, OR1Q1, SELL, TMCO2, MAGEE2, LOC100506406, PDC, TRDV3, CNBD1, ADORA2A-AS1, TNFRSF13B,
SMCR5, IL4I1, CAGE1, IAPP, ASB17, PSMA8, PLEK, DNAJB8-AS1, HHAT, SAMD13, FGF14-IT1, SPATA31F1, LINC00102, COL22A1, HLA-DQB2, NLRP9, FSD1L, PYROXD2, BATF, OR10H3, TTLL2, MARCHF10, WDFY4, POLK, C6orf58,
SLC25A17, CD58, TRPC7, CABP1, CBLL2, C2orf76, ICA1L, CCDC28B, SRRM5, CLRN1, PUS10, H2BC14, CCDC42, TRAF3IP3, TLR7, MYH13, MS4A14, DKFZp451B082, USP45, CD83, REDIC1, KERA, TAOK3, IL27RA, SUSD3,
ADCK5, CCL4, NXPH1, MRPS28, GZMH, PIP4K2A, THNSL1, GPM6A, CYSLTR1, TBX20, MCRIP2, DNASE1L3, MTHFD1L, SLCO5A1, WDR64, RBMXL2, ZNF33B, SLC9B1, LY86-AS1, LOC100506319, RLIG1, DMBX1, PP12613, CCR7, CTNNA2,
ADAM18, FGF22, CACNB4, DNAH9, KIR3DL1, STARD3NL, PARPBP, VWA3B, IQCF4P, KCNJ5, CCL11, HAAO, RRH, UQCRC2, APOBEC3G, TRMT44, ADAM5, PPP1R1C, HOXC4, CEP290, ALOX5AP, LSAMP-AS1, CD53, IFNG, SLC25A12,
BMP2K, SERPINB12, CTU2, TNFRSF13C, CMKLR1, RCVRN, COL20A1, LOC284933, TRIM61, BHLHE23, FAM24A, MYO3B, ZFP69B, STK38L, KRABD1-AS1, SNX11, TTN, C20orf203, SEC14L3, PLG, PDE6H, MDH1, LINC00523, CYP19A1, MCPH1,
CARINH, CCL1, GARIN2, LOC100128554, CCL5, VPS29, YAF2, STAG3, UBE2N, LINC00515, LGALS13, C8B, PRM3, NCR2, CD80, SOHLH1, KLRA1P, FOCAD, SLITRK2, LOC100507221, ERICH1, TMEM213, IL1RAPL2, ANKRD33, MCHR2,
AUTS2, DCTPP1, LHX2, WFDC13, ABCA6, LANCL1, LOC100505918, ATP23, RBM45, LTA, CCR8, ZC3H7A, RAD21-AS1, BCL2A1, AGFG1, LYPLA1, VDAC3, SLAIN1, SIM1, NACA2, BATF3, SP140, MAP4K2, TRPC5, HSD3B2,
CFAP54, GPR55, FAM169BP, TBX6, C8A, SYNE3, NCALD, MIR155HG, LINC00588, ITGB7, LCE1B, SAXO1, PHYHIP, SCARNA2, FHAD1, NEUROD4, PRKAG3, TIGAR, C3orf22, MAP4K1, ATP5F1B, P2RY10, DDX53, MAGEB18, RFC5,
NLRP11, FBP2, CASR, ATP8A1, LSM6, KLF14, RBX1, CLEC4M, LCN8, PRKCH, HTR4, IL2RB, LEAP2, STPG3, GPRC6A, NACA, BORCS5, NLRP4, GPR15, ST8SIA1, DMP1, LHFPL1, CD300A, SEMG1, DYDC1,
IGLV7-43, OR51I2, GPR82, TRNT1, IL4, PTPN22, CHRM4, RETNLB, C1QB, DENR, GAS2, DAZL, TRBV7-8, PINX1, TEKTL1, RP1L1, ECE2, PCDHGA10, CLNK, CWC27, CDC42, DDX31, LIPJ, PHKG1, MRPL42,
ACTR6, HECW2, TIGD4, ATP5PB, DMC1, TEFM, LOC100506459, PGAM5, TERB1, ARSF, TMEM70, SMG7-AS1, FNBP1, BEND2, LOC100506371, BTNL3, CFAP70, TGM5, FMO2, PSMB10, PRNT, IGLV3-19, CENPM, SLC6A5, FPR2,
RAP2A, CFAP46, NDUFA10, WDR41, CCDC57, LINC00226, IL12B, GABRB2, MRPL46, C12orf60, LILRB1, OTOF, GPR174, MORC1, OXER1, SSTR2, PFKM, PDX1, ANGPTL6, MTIF2, PBK, CREB3L3, CCDC25, CDCA2, ADRA1A,
OR8G1, ADPRH, MTERF3, RAB35, LOC388942, LOC253573, SNRPF, LOC643923, MAS1L, ZNF267, NUP107, DEFB132, AACSP1, PRSS55, LAIR2, TRIM35, GLDC, ASMT, MYH2, DDN, LINC01550, ZNF589, PEX3, PCM1, ABCC13,
COMMD6, LINC00320, TMEM95, LOC285889, OR2S2, DMD, IFIT3, DSC1, HLA-DRB6, TRAC, NFKBIE, MOGAT2, GMNC, DDX54, GDF11, NEK6, UTS2B, MIOS, LOC100652999, CCDC32, RPGR, SLC10A1, STPG2, MCOLN2, APOC3,
NUDT4, FGR, NCR1, NIPAL2, HMX2, COQ3, TRAF1, USP15, EPHB1, ACY3, EFCAB6, IGLL3P, IGSF11-AS1, LCN10, NUP37, PTPRR, LYLDT1, PVT1, GLRA2, IZUMO1, PSKH2, ANGPTL3, CFAP47

Low expression (209):
IDH3G, TMEM219, SSR4, MORC2, BCAP31, HPCAL1, CCNQ, PCED1A, FMR1, PAGE5, CRTAP, CPNE2, RCN2, ITM2B, CERS2, TSC22D1, SSUH2, ERFE, NPW, H1-10, COPS6, TXNRD3, CHCHD6, OAT, SLC41A1,
APLP2, SCCPDH, PAK2, NDUFV3, WDFY3-AS2, BZW2, MOCS3, SETD7, CNOT12, ZNF234, B3GALT6, SLC49A4, ANKMY2, APBB1, RIPOR1, TSPAN13, GID4, PCYOX1, CTSB, GALNS, PPM1L, MPHOSPH6, CD2, SCARB2, PRKD3,
CYB5R1, PXN, ZNF395, LY6H, PRKACB, SBF2, HNRNPLL, FNIP2, KDM5B, WBP2, SLC66A3, ZNF436, VAT1, PPP1R14A, HEBP1, PXYLP1, ROGDI, CDH13, ZBTB4, NDFIP1, MTCL1, ACVR1, TCFL5, NPHP3, PNLIPRP2,
CENPB, RSPO3, ATP1B1, ACTN1, GNPDA1, RAB12, PRPF40B, LOC100287896, AOPEP, SH3BP4, RGL2, PHLDB3, C5orf24, PPP3CA-DT, ACOX1, HDAC7, PPDPF, LRP11, AFF4, DRC9, ZNF669, ABL2, GAB2, ZNF133, SERPINB6,
ZNF358, C1orf198, UBR3, CETN2, SH3D19, ST3GAL4, MOSPD3, JADE3, CUX1, VWA5B1, LAPTM4A, CIDEC, ARRDC3, HSF2BP, MOB1B, P3H4, PELO, SYNJ2, INO80E, PLD3, C1orf122, KDELR1, LEMD2, PRSS35, UCK1,
RTL6, KLHL10, CLRN1-AS1, RAB40B, HBP1, ABCC10, MBOAT7, FOXN3, ATP6V1G1, COG4, HAND2-AS1, SLC35B2, ZNF205, ATP6AP1, DNASE1L1, DUSP23, CEACAM8, FAM219A, ATAT1, DUSP6, RCOR1, EGLN1, UBXN11, OR3A2, NDRG1,
SCAPER, FBXO25, HGS, DOLK, SLC39A7, GLP2R, RSPH3, SLC26A2, C3orf52, TMEM44, RGS2, GGCX, TOB2, HACD1, PLCB3, MED13L, KRT35, LAMP2, MAP4K3, CCDC92, STPG1, SPACA6, SAYSD1, ZNRF3, NIBAN2,
SLC48A1, P2RX6, GABARAP, PRX, CPT1A, OPN3, CDIPT, COG1, BOD1L2, PIGO, MAP3K20, TPM1, SLC39A13, LOC646214, STK39, TUBB3, ADAMDEC1, CERS6, CCN6, SCAMP4, SRGAP1, ACP2, KRT6C, PHYH, NEU1,
RTN4, TJP1, TMEM250, EPHX1, CEMIP2, RAB4A, SPHAR, TRAPPC14, KDELR3
